Factor: CDYL2 (chromodomain Y like 2)
Species: Homo sapiens
Database: ChIP-Atlas target genes
Method: ChIP-seq peaks within 5 kb of the transcription start site, averaged over public experiments; at most 1,000 genes are listed

Genes ranked by mean peak score (1000):
PFDN4, TLK2, ADAMTS14, VAV3, ZFX, INO80D, IQSEC3, PARD6B, TRIM33, NTNG1, BMP2, CA4, GLDN, CYP19A1, ARFGEF2, KCNB2, BMP7, SULF2, LRRN2, PLXNC1, SLC24A4, CPLX2, GTF2IRD2B, ATXN7, CSF1,
CHCT1, ZFP37, LYSMD2, LRRC37A3, TMEM171, THOC7, RNF169, MARCHF11, DOK5, MAN1A2, SUSD1, SMARCD2, RAB22A, NELFCD, CADPS, SRRM3, SYT12, ADAMTS9, ZNF217, SHISA9, CACNB2, HRK, PREX1, PRDM15, PTK7,
PTGFRN, SCRT2, ADAMTSL3, SLC37A1, ARMH4, ACSF3, SNAP25, PTX3, POFUT1, PLAGL2, GGTA1, MAF, FBXL7, RABEP1, EIF4G1, NPEPL1, SLC25A24, MAPK6, TOP2B, KLHL36, SLC5A8, KLHL35, AMZ1, MAD2L2, DRAXIN,
SYNDIG1L, RETREG1, BANP, UNC80, KCNS2, NCOA6, ZMYND11, NT5M, MYO5C, MTSS1, HIPK1, SLC7A1, SLC47A1, ZBED1, DHRSX, AMER3, PSMD6, TTPA, KDM3B, BPTF, BCAS4, CDH7, IL15RA, SFT2D3, ZNF469,
PDIA6, GSN, VPS54, SLC22A15, TRIM37, PLCB1, GPR27, EIF4E3, CHST13, MCU, HMGN1, SYT6, MAPK8IP1, RAC1, CHGB, CYB561, FAIM, MIER3, MLYCD, USP10, GSG1L, KCND3, PLCG1, TBX4, FAM174B,
JRK, DIP2C, BFSP1, NTSR2, ASAP1, TMEM44, COTL1, HOMER2, NSMAF, SMTNL2, MRC2, TAF4, PHLDA3, NIPAL2, SRPRB, CHRNB2, GRHL2, HTRA1, TUBD1, RPS6KB1, KMT5B, EXOSC6, GRIA2, NR2C1, TBC1D5,
PSPC1, PDCD7, PCIF1, NUP210, PIGX, CEP19, SETD5, CCDC92B, ATP9A, LRP5, ZBTB38, WWP1, WNT11, RNASE10, WDR53, FBXO45, SLC16A6, HSD11B2, ARSG, XBP1, INTS15, CYP24A1, AGK, ERN1, HTR5A,
HCN4, FANK1, XKR7, SATB1, LRIG2, RUFY1, XPO4, DNPH1, SIAH2, RNF180, UBE2Z, S100A10, RBM5, FRG2, GRM4, GID8, DIDO1, NCOA5, ADCK2, KCNK3, FZD6, PPM1D, SGK3, AP3B2, RGS6,
GABPB1, PRIMA1, DICER1, SCRT1, DUX4, PIN4, TGFBRAP1, TBX2, PELI1, NCOA3, UBE2E1, CHD6, IGDCC3, ZNF280D, CNNM3, SETD1A, MIDEAS, IL17D, CYRIB, ASB13, C20orf204, TMEM238, RPL28, UNC5A, TET3,
BCKDK, ERAP1, LGALSL, EIF3B, ARHGAP39, ZFHX3, STXBP6, TXNRD3, MTA3, ZNF839, MAML1, COL19A1, KCNH6, GDI2, PRRX2, NUAK1, EYA2, SMAGP, ATXN7L2, PFN4, FAM228B, CERS2, APPBP2, ATMIN, RPS19,
CHRDL2, MYO5A, NFYB, ELK4, CEBPD, RNF139, RIPPLY3, PPDPF, NME4, DECR2, WDR72, SCYL1, IQANK1, SACK1H, GRIN1, DMTN, SEZ6, FRG2C, TMEM268, H1-7, R3HDM2, QSOX2, INHBC, USP3, CRYL1,
CCDC38, AMDHD1, CPSF6, PIGZ, XXYLT1, OPRD1, NEURL1B, B3GALT5, TTC5, PRSS23, PRICKLE2, FAM169A, ZC3H7A, SUCLG2, YPEL2, NINJ2, CELF6, CUX2, SEPTIN4, LOC100287896, LIPT2, UGT1A3, CHGA, LRP12, CRACDL,
SEC63, EPCAM, BEGAIN, TMEM229B, PLEKHH1, TPBGL, ZNF639, VANGL1, HNRNPUL1, WDR43, DLG1, SOX21, SYBU, AMIGO1, TRAM2, SNTB2, SOCS6, SENP6, BRPF3, PPM1E, ZSWIM7, TTC19, MAP3K20, TMOD2, OXR1,
IQSEC1, CHST10, TPD52, TIAM2, DIS3L, STAG1, ANKRD40, PDXDC1, MIMS2, UBE2L3, RBM17, CGREF1, ABHD1, SMURF2, BARHL1, TMEM131, SFXN1, CYC1, AVEN, USP32, ZNF652, FLT1, DENND1B, CCDC149, RNFT1,
PRELID3A, NFATC2, RDH14, MOV10, KLF7, ZNF623, PLEKHG4, PHLPP2, CTCF, HLA-F, MAP1LC3B, FGF12, FBXO31, RBM20, ARHGAP28, TSPAN2, RAD23B, CIBAR1, SOCS5, WHAMM, FSD2, ZNF783, TRIB1, CENPV, XPO5,
POLH, MEIS1, INSM1, ANKRD36B, PRDM2, DNAH9, SLC2A11, RANBP17, DOCK10, ZNF341, HEATR6, GOLGA3, FGF18, CEBPG, XPO6, SUSD6, UBTD2, TOP1, CD276, IDH2, SLC9A2, TATDN2, SLC27A2, PLCG2, MTARC1,
ST8SIA6, PDZD2, SLC71A3P, CHPT1, UBE2V1, RASL10A, LEMD2, UTP4, DERPC, CHTF8, TET2, PROKR1, PLAAT5, ASTN2, MTHFS, KHNYN, KCNJ2, CBLN3, NOTCH1, NNT, NAE1, MACROH2A1, LRFN4, DPYSL2, RCC1L,
MRAS, CKAP5, SCNN1B, DIPK1C, NDFIP1, ECPAS, NLGN1, CDT1, RAPGEF5, ZCCHC3, PRDM4, ATOH8, PRODH, LOC102724788, HMGB1, C19orf12, SRRM2, DENND1A, EMB, ZNF385B, TXNRD2, COMT, PEX5L, GUCY1A1, PIP5K1B,
NIN, GCLM, ZC3HAV1L, RHOD, ODC1, CELSR2, KCTD1, COLEC11, TMCC1, PLD2, GALNT12, SPIN1, RMDN2, PXDN, NTSR1, KCNK12, RMND5B, MBTPS1, LAMC3, STMN3, RTEL1, PUF60, LONRF2, MICU2, SYPL2,
PPP1R9A, DPYS, EDC4, ZNF32, PRMT2IP, SYK, IGFBP2, CKAP4, AK5, ADARB1, PLAAT1, PDF, NRF1, BCAR1, SEPHS1, BRAF, DPY19L3, PODXL2, FGFBP3, RNF220, NIBAN1, IBA57, EXT1, PEX6, SMPD3,
LPIN2, BACE2, ZNF592, GPR146, CMPK2, AFG3L2, HSF5, ACVR2B, UPF1, SH3D19, PDPK1, ALDH5A1, CCS, CCDC87, BMPR1B, GSR, SMARCD1, MYL12B, GPCPD1, TMEM132B, NIT2, TFDP2, CPLX3, CANX, NAGLU,
CNTN4, PCED1B, AMIGO2, PRRC2B, MARK2, DIP2B, CIZ1, HTR4, REEP1, PARD3B, UNC5B, MTMR12, GSC, MTUS2, PITX1, PCBD2, ATL2, ACAP2, B3GLCT, TRIM7, SIAH1, PTPMT1, CELF1, UBR5, LYPD6B,
RFTN1, ECI1, CCDC117, SULT1A4, SULT1A3, SLX1B, SLX1A, KEAP1, BOLA2B, BOLA2, KCNQ3, AMZ2, DNAJC25-GNG10, DNAJC25, BPNT2, PKD2, CCDC57, ALDH1A3, TSKU, PRRT4, LRRC75A, PACS2, BRF1, ZXDC, ZNRF1,
DDX59, ADAMTSL4, ANO2, OMP, ITSN2, HNRNPA3, ADGRB3, TNRC6A, ANKLE2, ADAP1, LRRC74A, SORT1, UBXN2A, LRRC36, KCTD19, SF1, PPM1H, PTPRJ, EFR3A, GAN, SAPCD2, KAT6A, SLC8A1, DST, BEND6,
CRPPA, ZDHHC7, RAP2B, AKAP7, LY6E, DOCK8, TERF2, STPG3, PREX2, NELFB, GNB4, GTF2I, CTSZ, ACADL, PHF2, MAST2, LRP4, ARAP2, PHF19, N4BP3, DSE, KCNMA1, MARCHF6, LYRM9, TANC2,
PTGES2, RASSF5, NOG, IGFBP7, PAIP1, PLD6, GFPT1, ATIC, PABPN1, FAM135B, AADAT, ADAMTS18, MACIR, MSL2, PFKFB3, DPY19L4, ASXL1, JPT2, DCUN1D1, STXBP5, TXNDC15, ABL2, C1orf53, VPS37C, RCN2,
PRKAR1B, CORO1C, COL23A1, C15orf61, PODXL, FNBP4, SMAD5, RC3H1, LPAR1, CNOT6, ZDHHC22, SULT1B1, CBLN4, AXIN1, ZNF12, RBPMS2, DRAP1, C11orf68, HDAC7, TM9SF3, OSBPL2, ANKRD36C, TNPO1, NBPF1, BOLA2-SMG1P6,
XPOT, TAPT1, IL1R1, ESYT2, SLC26A5, NUDT3, ARPP19, TPRN, TMEM203, NDOR1, SLC44A1, FAM217B, CALHM6, ZKSCAN2, TLE7, GJB2, B3GALNT1, NUDT1, MRM2, MKRN1, CSK, SPPL2A, MYO1B, SEMA3F, LRRFIP1,
CMIP, SV2C, HAS2, PRDM10, ATXN10, NXPH3, IDNK, FCHO2, NDUFAF6, GJA3, CYP7B1, SEPTIN8, H2AB3, H2AB2, H2AB1, F8A3, F8A2, F8A1, F8, TBC1D30, PRKCQ, MIOS, PON2, UBE2I, NTMT1,
C9orf50, SLC13A3, PRICKLE1, KHDRBS3, ACVR1, GXYLT2, ECHDC3, SVEP1, VPS4A, IL4R, TXNDC11, PAK2, SLC7A6, PAH, ASCL1, TM6SF1, RAB3IL1, KRCC1, SLC12A9, RNF166, RGPD3, EPHB4, CTU2, TMOD3, RTN1,
MFSD6, ABL1, TIMP3, STRN3, AP4S1, DAGLA, MRTFA, SLC25A15, EIF4H, PIEZO1, SYCP2, SPAG6, SDHAF2, CPSF7, YEATS2, ARL13A, SPIRE2, GORASP2, CCDC88C, INPP4A, FJX1, SPSB4, ZDHHC1, FEM1B, PLXND1,
FAM110C, ZNF329, TMED8, SAMD15, RCN1, SLC71A2, RUNX1T1, PCDHB11, DOCK2, LPP, SV2B, VGLL3, PALM2AKAP2, MUC12, PTPN21, HNRNPL, DGKZ, ANKS1B, PDE4DIP, NCKAP1, AUH, BCAP29, ARNT2, ANK1, RIN3,
C8orf88, TP53RK, KCTD18, EOMES, TMEM220, MAP2K4, MINAR1, CREG1, ZNF618, WTIP, UBE2E2, ADI1, ACVR1C, CAPN2, TULP4, MPPE1, KLHL23, FLT3, LRRC58, FTCDNL1, ARRDC2, MUC1, PRRC2A, CLSTN2, AIF1,
EDIL3, ECHS1, VGLL4, LRRK2, FBXO34, SLC7A5, PXT1, KCTD20, LRP3, KCTD3, GTF3C2, NUDT4B, FANCA, WDFY3, EDN3, SDK2, HAS3, SLC30A8, SSH1, SENP5, RASEF, STX16, SIMC1, YTHDF1, MATN3,
ARHGAP10, SGCG, LRRC75B, ELOB, NIPSNAP2, NXPH2, RPL13, APOB, RAE1, PHYKPL, MSI1, IFNGR2, PDZRN4, NEK7, LRFN2, ENOSF1, RUBCNL, NRIP1, SPACA1, CERS3, PTGER2, RBBP6, FHIP2A, KIF21A, KCNQ5,
USP14, HMGN2, TTC36, TMEM25, NDST3, WDR37, MPG, CCDC3, TRIM47, PPP2R5A, CDKL1, KLHL41, INSYN2A, GALC, ZNF746, QDPR, DENND11, CLRN2, TRIM44, SLC35D2, SERP1, EIF2A, TBCA, RBM15B, PROSER2,
PIGL, NCOR1, MARCHF4, DBX2, VMO1, PPP1R3D, KCNH8, GLTPD2, FIGLA, C1QBP, B3GAT2, ABHD17C, RAF1, PCDHB15, COQ9, CIAPIN1, AGPAT3, TCHH, STOX1, MFHAS1, WSCD2, NAA25, IAH1, HACD1, ZFP64,
USP7, TRIP13, PSKH1, HAGH, FAHD1, CNBP, BRD9, BASP1, SESTD1, NFASC, MAEL, ILDR2, TENM4, MAPK9, LTBP1, SASH1, CADM2, SLC7A14, RAB11FIP3, NUDT4, WASF3, BLTP3A, TNFAIP2, KCNC1, PLCB4,
KIAA1549L, IGSF11, HECTD1, CDCA4, ITPRIPL2, CHLSN, ARL6IP4, ZMYM2, UQCRFS1, ATP6V1C2, E2F6, CBFA2T3, C22orf39, VAMP2, LITAF, FKBP9, PHF20, TMEM71, DYNLT2, PHF20L1, ERMARD, SPPL3, PLSCR4, CLCN7, ZNF398,
FN3K, FAM20B, DUSP1, CUX1, VASH1, THUMPD2, TMEM117, H4C12, H4C11, PRPS2, THAP11, RAI1, NUTF2, NSFL1C, HEY1, COL5A1, UBE2R2, MMP24, LDLRAD3, USP24, CENPBD1P, METTL8, FLOT2, DHRS13, DCAF17
